Relations of Homo sapiens BABAM1 in MSigDB transcription factor motif sets, through Pathway Commons

BABAM1 has its expression controlled by ELK1; LMO2; RORA; STAT1.